Organism: Homo sapiens
Source: miEAA, miRTarBase mature

microRNAs (22):
- hsa-miR-103a-3p
- hsa-miR-107
- hsa-miR-1237-3p
- hsa-miR-1248
- hsa-miR-3162-3p
- hsa-miR-3714
- hsa-miR-4287
- hsa-miR-4469
- hsa-miR-4685-3p
- hsa-miR-4747-5p
- hsa-miR-4768-5p
- hsa-miR-500a-5p
- hsa-miR-5196-5p
- hsa-miR-605-3p
- hsa-miR-627-3p
- hsa-miR-6832-3p
- hsa-miR-6833-3p
- hsa-miR-6867-3p
- hsa-miR-6868-3p
- hsa-miR-6873-3p
- hsa-miR-7113-3p
- hsa-miR-9500

microRNA set: CYSLTR2
